# Fetal Resorption

Organism: Rattus norvegicus
Source: Rat Genome Database disease ontology annotations
Evidence codes: ISO sequence orthology

The disintegration and assimilation of the dead FETUS in the UTERUS at any stage after the completion of organogenesis which, in humans, is after the 9th week of GESTATION. It does not include embryo resorption (see EMBRYO LOSS).

Genes annotated directly (2):
- Prl (prolactin): ISO from CTD PMID:3816235
- Apoh (apolipoprotein H): ISO PMID:24642748

Identifier: DOID:9003002
Synonyms: Fetal Resorptions
Parent terms: is a Fetal Death
